Organism: Homo sapiens
Source: DisGeNET, all sources
Class: Mental or Behavioral Dysfunction

Score below 0.1, mostly text-mined (170):
AGRP, ARTN, DRD4, FAAH, BDNF, GPT, OPRM1, SLC6A4, COMT, DDOST, DRD2, MCF2L, AHR, APOE, CRH, CRP, ACE, DNASE1L3, DRD1, HLA-B, IL1B, IL10, NPY, SLC5A2, SLC6A3,
SULT2A1, ZAP70, WASF1, WASF2, WASF3, SLC17A5, COPD, ARSI, ACP5, ACTB, ADRA2A, AGT, AKR1B1, KLK3, ARSA, BMP1, BRAF, CACNA1C, CALM1, CALM2, CALM3, CDKN2C, CFL1, CISH, CNR1,
CSF2, CYP2A6, CYP2C9, CYP2D6, DAPK3, DHFR, DHPS, DNMT3A, DRD3, DSPP, EGFR, ENPEP, FBN1, FDXR, FGF2, GABRA2, GCG, GLI3, NR3C1, GRM2, GSK3B, GSN, GUSB, GYPA, GYPE,
NRG1, HLA-DRB1, HSPA9, IFNA1, IFNA13, IL16, INSR, INSRR, KRT5, LEP, LIMK1, LRP5, MAOB, MAPT, MT-CO2, OPRK1, OTC, PAEP, PCBD1, PDYN, ABCB1, PLAG1, PON1, PPARG, PRCP,
PRL, PROS1, PTGS1, PTGS2, RARA, RASGRF2, BRD2, RPS6KA3, TSPAN31, SELE, TNF, TP53, TXN, UBE2B, UBE2I, VDR, WAS, ZFP36, ZMYM2, CXCR4, LAP, MAFK, PICALM, DEGS1, NR1I2,
NPEPPS, EEF1E1, BAG3, CARTPT, SNAP91, NR1I3, ZNF197, CLEC4M, SLC9A6, DSTN, WDHD1, COPE, ACKR5, MCF2L2, RRS1, CABIN1, ACAD8, PSAT1, ERVW-1, ATRAID, NANS, CRLS1, SAMD9, PGPEP1, LAMTOR1,
CHPT1, UBL5, WNK4, DHDDS, ADAMTS10, SESN2, SGIP1, ZGPAT, BATF2, TPPP2, DDIAS, OFCC1, MIR134, MIR491, ERVK-20, H3P12, ERVK-18, RN7SL263P, MTCO2P12, ERVK-32

Disease: Drug usage
UMLS: C0242510
